# trimethylaminuria

Organism: Caenorhabditis elegans
Source: Alliance of Genome Resources disease annotations
Evidence codes: IEA electronic annotation

An inherited metabolic disorder characterized by the inability to break down trimethylamine and has material basis in homozygous or compound heterozygous mutation in the gene encoding flavin-containing monooxygenase-3 on chromosome 1q24.

Associated genes (5):
- fmo-1 (Flavin-containing monooxygenase): implicated via orthology, IEA based on FMO3 (Hsa)
- fmo-2 (Flavin-containing monooxygenase): implicated via orthology, IEA based on FMO3 (Hsa)
- fmo-3 (Flavin-containing monooxygenase): implicated via orthology, IEA based on FMO3 (Hsa)
- fmo-4 (Flavin-containing monooxygenase): implicated via orthology, IEA based on FMO3 (Hsa)
- fmo-5 (Flavin-containing monooxygenase): implicated via orthology, IEA based on FMO3 (Hsa)

Identifier: DOID:0080361
Synonyms: fish malodor syndrome; fish odor syndrome; FMO3-related disorder; FMO3-RELATED DISORDERS; stale fish syndrome; TMAU
Parent terms: is a autosomal recessive disease; is a inherited metabolic disorder
